Disease: Urethral stricture
Species: Homo sapiens
Database: DisGeNET, all sources
UMLS: C4551691
Class: Disease or Syndrome

Score below 0.1, mostly text-mined (7):
- AR (androgen receptor)
- ARSA (arylsulfatase A)
- CXCR3 (C-X-C motif chemokine receptor 3)
- SRF (serum response factor)
- TEK (TEK receptor tyrosine kinase)
- MIR146A (microRNA 146a)
- MIR21 (microRNA 21)
